# AHDC1 (AT-hook DNA binding motif containing 1)

Organism: Homo sapiens
Source: ChEA3 tissue library, lung
Content: genes co-expressed with the factor in samples of this tissue

Co-expressed genes (300):
WNT3, RPGRIP1, CHST5, AC073055.2, CACNG2, GPR85, PAX5, FGF8, RNASEH2B, RP11-43P5.1, MYOG, SYT14, ERCC4, AL513523.1, AL513523.2, PAK3, NLGN3, TIAL1, RP11-113I24.1, MARVELD2, RP11-93O17.2, PDGFA, DCUN1D3, KIAA1210, OR5H1,
RAD54L2, PRLHR, RP11-354K4.1, TNFRSF13C, FGF18, ZNF100, BCDIN3D, HMGN1P14, NEUROD1, LRRC37A, SENP2, GPATCH2, CNKSR2, NMD3, FAM110B, TOX4, GRM3, CTSLP2, CT47A12, USP49, PDYN, C1DP3, EFR3B, RP11-473P24.2, ATP7A,
TRPM4, RESP18, OR4A4P, RBMXL3, RP5-994D16.11, ADH6, AC073072.6, TRIM45, REXO1L5P, RP11-54P19.1, ASAP1, KLF2P4, TRIM41, PTGIR, ZNF652, RALYL, FMR1, KCNJ3, CICP11, SULT1A1, RP11-613E4.5, ACVR2B, OR4E1, MYO9A, SDC3,
ACVR2A, MTHFD2P6, FBXL17, CPEB1, ZNF578, OR10J5, FAM234B, OSBPL9P4, AC068042.1, ABC9-43961700F1.1, PDE4DIPP1, CTD-2369P2.10, ASNSP3, CICP20, TIMM50, SCUBE1, ANKS1B, RPSAP34, HAUS5, LRIT1, KRTAP6-3, RP11-614F17.1, SPATA31D5P, MTHFD2P1, FADS3,
DAW1, PPP1R26P4, MON1B, KLLN, AGGF1P7, NTNG1, PGBD4, MIOXP1, SNX18P4, PTCD2P2, ARID3A, UBTFL9, ATP5F1A, ZNF333, REXO1L3P, ABC7-42418200C9.1, SLC30A7, GRIN2A, OR5B19P, FAM47B, RP11-321E2.2, MTND1P5, TGM7, OSBPL6, AMMECR1,
PCDHB1, MIA2, GPR35, CCNC, CNR2, RP11-314A15.3, RAD51C, LLNLF-187D8.1, MTND1P31, CELF4, ZNF299P, CTC-360J11.7, RP11-334E6.2, NTF6G, CST9, SRCIN1, BAP1, OR5K3, BAG4, ZNF70, C10orf67, ADNP, MROH4P, AC090505.5, OR10D3,
KANK1, RP11-382F24.1, OR1G1, USF1, MARVELD3, OR10J9P, ATP1B2, KRT125P, AC000362.1, VN1R36P, FP325317.1, CDKAL1, ZNF546, RP11-535N6.2, RP11-59D5__B.3, ZNF268, DRD5P2, DR1, ZNHIT1, RP11-288D15.1, RP11-59E19.3, ELAVL3, ICE2P2, NATP, RP11-101E19.8,
CTC-344H19.6, P2RY10BP, PCNX2, MAPKAPK5P1, PPARA, RP11-707M1.9, AP000641.1, DCLK3, CENPIP1, SLC60A2P1, OR5BR1P, CICP13, PGAM1P13, RP11-60C6.3, SLC9B1P2, AC083899.1, ACTL9, VN1R96P, MESTP2, RP11-402P6.2, CYCSP35, DPP6, RP11-366M4.19, CLDN17, OR8K4P,
BPIFB6, TRIM72, OR6C3, PARD6B, AC138517.6, GPLD1, SCGB1D1, RP11-457D20.2, ZNF479, PATE1, ZNF570, OR6C5P, DEFB132, UQCRC2P1, OR6B3, PCDH9, RP11-321E2.8, FLYWCH1P1, ENPP1, PDE11A, CPNE6, OR2Y1, FNDC7, FABP3P2, OR2F2,
BTBD9, GLRA2, ZSWIM1, OR5M8, RAC1P8, SUPT20HL2, FAM90A15, FOLH1B, CICP18, OR51S1, KCTD9P6, RP11-267N12.2, NHLRC2, PRCP, CH17-184J24.1, VDAC1P8, OR4A43P, RP11-111A24.2, RP13-146A14.1, OTUD7B, AC018634.9, U2AF1L4, PPM1N, KLHL30, SLC35G3,
ROR1, CRYAA, RP11-447G11.1, OR11H2, RNF150, RP11-659P15.2, THRB, OR11H6, RP11-61D1.3, DPF3, CD47, FAF2P1, TRPC7, HSD3BP2, FAM47C, MMP26, RP3-347M6.2, MRGPRX4, MAPK6P4, SLC2A4, DNASE1, SUZ12P1, TRIM60P15, MIR1915HG, SHOX,
C16orf78, ASNSP6, ZNF646P1, RP11-451G4.2, RP11-93M12.1, OR2AP1, APOA5, RP11-219H23.1, RP11-534I8.1, RP11-49K24.9, ZNF285CP, RP4-555N2.4, DSPP, NR6A1, CROCCP1, CTD-2533G20.1, AC012075.1, KRT8P25, TRIM53AP, AP001425.14, GUCY2F, SLC4A1, UGT2B26P, ANKRD26P2, IQCF4P
